Relations of Homo sapiens IFNAR1 in curated interaction databases, through Pathway Commons

IFNAR1 interacts with ABRAXAS2 (BioGRID) [PMID 24075985]; ACVR2A (BioGRID) [PMID 33961781]; AP2M1 (BioGRID) [PMID 18056411, 18474601]; BMPR1A (BioGRID) [PMID 33961781]; BRCC3 (BioGRID) [PMID 24075985]; BTRC (IntAct/BioGRID) [PMID 18056411, 21173164, 28514442, 33961781]; CANX (BioGRID) [PMID 35271311]; COPB2 (BioGRID) [PMID 35271311]; CRKL (HPRD) [PMID 11167825]; CTLA4 (BioGRID) [PMID 33961781]; CTNNB1 (BIND) [PMID 15304487]; DENND4A (BIND) [PMID 14980218]; E2F4 (BIND) [PMID 15525513, 15782160]; EP300 (IntAct) [PMID 17923090]; ESR1 (BIND) [PMID 15304487, 15345050, 16009131]; FBXW11 (IntAct/BioGRID/HPRD) [PMID 14532120, 15337770, 18056411, 33961781]; FGFR1 (BioGRID) [PMID 33961781]; FGFR2 (BioGRID) [PMID 33961781]; FOXA1 (BIND) [PMID 16009131]; GMCL1 (BioGRID) [PMID 33961781]; H3-4 (BIND) [PMID 15680324]; H4C1 (BIND) [PMID 15345777]; H4C11 (BIND) [PMID 15345777]; H4C12 (BIND) [PMID 15345777]; H4C13 (BIND) [PMID 15345777].
IFNAR1 interacts with H4C14 (BIND) [PMID 15345777]; H4C15 (BIND) [PMID 15345777]; H4C16 (BIND) [PMID 15345777]; H4C2 (BIND) [PMID 15345777]; H4C3 (BIND) [PMID 15345777]; H4C4 (BIND) [PMID 15345777]; H4C5 (BIND) [PMID 15345777]; H4C6 (BIND) [PMID 15345777]; H4C8 (BIND) [PMID 15345777]; H4C9 (BIND) [PMID 15345777]; HEATR6 (BIND) [PMID 16009131]; HNF1A (BIND) [PMID 14988562]; HNF4A (BIND) [PMID 14988562]; HNRNPK (BioGRID) [PMID 24075985]; HNRNPU (BioGRID) [PMID 24075985]; HSPD1 (BioGRID) [PMID 24075985]; IFNA1 (HPRD) [PMID 7932753]; IFNA13 (HPRD) [PMID 7932753]; IFNA2 (IntAct/DIP/HPRD) [PMID 1834641, 7592797, 9334213, 21854986]; IFNA8 (DIP) [PMID 7592797]; IFNAR2 (IntAct/DIP/BioGRID/HPRD) [PMID 8969169, 15389589, 21854986, 24075985, 26008745]; IFNB1 (IntAct/DIP/BioGRID/HPRD) [PMID 1834641, 7592797, 10049744, 28514442, 33961781]; IFNGR1 (BioGRID) [PMID 33961781]; IFNW1 (IntAct/HPRD) [PMID 1834641, 21854986]; JAK1 (DIP/BioGRID) [PMID 9334213, 33961781].
IFNAR1 interacts with KIT (BioGRID) [PMID 33961781]; LAPTM4B (IntAct/BioGRID) [PMID 32296183]; LCK (HPRD) [PMID 9403695]; LGALS1 (BioGRID) [PMID 33961781]; LRP10 (BioGRID) [PMID 33961781]; LRP12 (BioGRID) [PMID 33961781]; MAPK1 (HPRD) [PMID 9029147]; MAX (BIND) [PMID 12808131]; MED1 (BIND) [PMID 15989967]; MED11 (BIND) [PMID 15989967]; MED19 (BIND) [PMID 15989967]; MED21 (BIND) [PMID 15989967]; MED25 (BIND) [PMID 15989967]; MFAP3 (BioGRID) [PMID 33961781]; MYC (BIND) [PMID 12808131]; NDFIP1 (BioGRID) [PMID 33961781]; NOTCH1 (BioGRID) [PMID 33961781]; PADI4 (BIND) [PMID 15345777]; PAXX (BioGRID) [PMID 33961781]; PIK3R1 (BioGRID/HPRD) [PMID 10542297]; PKM (BioGRID) [PMID 24075985]; POLR2A (BIND) [PMID 15899964, 16009131]; PRKACA (HPRD) [PMID 9029147]; PRKD2 (BioGRID) [PMID 21173164]; PRMT1 (BioGRID/HPRD) [PMID 9029147].
IFNAR1 interacts with PTPN11 (HPRD) [PMID 9029147]; PTPN6 (HPRD) [PMID 9029147]; PTPRC (HPRD) [PMID 9403695]; PTPRS (BioGRID) [PMID 33961781]; RACK1 (BioGRID/HPRD) [PMID 11301323, 12960323]; RBL2 (BIND) [PMID 15525513]; RELT (BioGRID) [PMID 33961781]; SHMT1 (BioGRID) [PMID 24075985]; SHMT2 (BioGRID) [PMID 24075985]; SOCS1 (BioGRID) [PMID 21757742, 29674694]; SP1 (BIND) [PMID 14980218]; STAT1 (IntAct) [PMID 9121453]; STAT2 (IntAct/BioGRID/HPRD) [PMID 7559568, 8605876, 9121453, 9677371, 12220192, 15356134 and 1 more]; STAT3 (BioGRID/HPRD) [PMID 8626489]; STAT6 (BioGRID) [PMID 10490982]; STX6 (BioGRID) [PMID 33961781]; TAF1 (BIND) [PMID 12808131, 15899964]; TNFRSF10A (IntAct/BioGRID) [PMID 28514442]; TNFRSF10B (BioGRID) [PMID 33961781]; TP53 (BIND) [PMID 14980218]; TRIM10 (BioGRID) [PMID 33811647]; TRIM25 (BioGRID) [PMID 29117863]; TYK2 (IntAct/DIP/BioGRID/HPRD) [PMID 7526154, 9733772, 10523853, 15337770, 15356134, 18474601 and 3 more]; UBA1 (BioGRID) [PMID 24075985]; USP7 (BioGRID) [PMID 28656291].
IFNAR1 interacts with YWHAB (BioGRID) [PMID 24075985]; YWHAE (BioGRID) [PMID 24075985]; ZAP70 (HPRD) [PMID 9403695].
IFNAR1 is in a complex with IFNA1 (IntAct) [PMID 12040185, 14681455, 15561601, 23046138, 30936491]; IFNA10 (IntAct) [PMID 12040185, 14681455, 15561601, 23046138, 30936491]; IFNA13 (IntAct) [PMID 12040185, 14681455, 15561601, 23046138, 30936491]; IFNA14 (IntAct) [PMID 12040185, 14681455, 15561601, 23046138, 30936491]; IFNA16 (IntAct) [PMID 12040185, 14681455, 15561601, 23046138, 30936491]; IFNA17 (IntAct) [PMID 12040185, 14681455, 15561601, 23046138, 30936491]; IFNA2 (IntAct/CORUM) [PMID 12040185, 14681455, 15561601, 21854986, 23046138, 30936491]; IFNA21 (IntAct) [PMID 12040185, 14681455, 15561601, 23046138, 30936491]; IFNA4 (IntAct) [PMID 12040185, 14681455, 15561601, 23046138, 30936491]; IFNA5 (IntAct) [PMID 12040185, 14681455, 15561601, 23046138, 30936491]; IFNA6 (IntAct) [PMID 12040185, 14681455, 15561601, 23046138, 30936491]; IFNA7 (IntAct) [PMID 12040185, 14681455, 15561601, 23046138, 30936491]; IFNA8 (IntAct) [PMID 12040185, 14681455, 15561601, 23046138, 30936491]; IFNAR2 (IntAct/CORUM) [PMID 10049744, 10493588, 12040185, 12391192, 14681455, 15561601 and 4 more]; IFNB1 (IntAct/CORUM) [PMID 10049744, 10493588, 14681455, 15561601, 23046138, 30936491]; IFNE (IntAct) [PMID 14681455, 23046138, 23449591, 30936491]; IFNK (IntAct) [PMID 12391192, 14681455, 23046138, 30936491]; IFNW1 (IntAct/CORUM) [PMID 14681455, 15561601, 21854986, 23046138, 30936491]; JAK1 (IntAct) [PMID 10049744, 12039028, 12040185, 12391192, 14681455, 15541651 and 4 more]; TYK2 (IntAct) [PMID 10049744, 12039028, 12040185, 12391192, 14681455, 15541651 and 5 more].